# Lung v1-L2-Bronchial Vessel 1

Organism: Homo sapiens
Source: Enrichr library Azimuth 2023
Set type: marker genes of a cell type
Resource: https://azimuth.hubmapconsortium.org/

Genes (9):
- COL15A1 (collagen type XV alpha 1 chain)
- EMCN (endomucin)
- ENPP2 (ectonucleotide pyrophosphatase/phosphodiesterase 2)
- INHBB (inhibin subunit beta B)
- POSTN (periostin)
- SPARCL1 (SPARC like 1)
- SPRY1 (sprouty RTK signaling antagonist 1)
- VWF (von Willebrand factor)
- ZNF385D (zinc finger protein 385D)
